Organism: Caenorhabditis elegans
Source: WormEnrichr library WikiPathways 2018
Set type: genes taking part in a curated pathway

Genes (20):
- kap-1 (Kinesin-associated protein)
- che-11 (WD_REPEATS_REGION domain-containing protein)
- rab-5 (small monomeric GTPase)
- asg-1 (putative ATP synthase subunit g 1, mitochondrial)
- kin-10 (Casein kinase II subunit beta)
- stam-1 (Signal transducing adapter molecule 1)
- osm-5 (Intraflagellar transport protein 88 homolog)
- atp-2 (ATP synthase subunit beta, mitochondrial)
- pkd-2 (Polycystin-2)
- daf-10 (Intraflagellar transport protein 122 homolog)
- osm-6 (Intraflagellar transport protein 52 C-terminal domain-containing protein)
- osm-1 (Intraflagellar transport protein osm-1)
- lov-1 (Location of vulva defective 1)
- unc-101 (AP-1 complex subunit mu-1-I;MHD domain-containing protein)
- hgrs-1 (Hepatocyte growth factor-regulated tyrosine kinase substrate)
- inpp-5K (Inositol polyphosphate 5-phosphatase)
- kin-3 (Casein kinase II subunit alpha)
- asb-1 (ATP synthase F(0) complex subunit B1, mitochondrial)
- tax-6 (Serine/threonine-protein phosphatase 2B catalytic subunit)
- cwp-5 (Coexpressed With Polycystins)

Gene set: Male mating WP2287
